# inositol hexakisphosphate 1-kinase activity

Organism: Mus musculus
Source: Gene Ontology annotations
Aspect: molecular function
Evidence codes: EXP inferred from experiment; IEA electronic annotation; ISO sequence orthology; ISS sequence or structural similarity

Catalysis of the reaction: 1D-myo-inositol hexakisphosphate + ATP = 1-diphospho-1D-myo-inositol 2,3,4,5,6-pentakisphosphate + ADP.

Genes annotated directly (2):
- Ppip5k1 (diphosphoinositol pentakisphosphate kinase 1): enables, ISS; IEA; ISO
- Ppip5k2 (diphosphoinositol pentakisphosphate kinase 2): enables, EXP PMID:17690096; IEA; ISO

Identifier: GO:0052723
Parent terms: is a inositol hexakisphosphate kinase activity
